Disease: Impaired social reciprocity
Species: Homo sapiens
Database: DisGeNET, all sources
UMLS: C4022736
Class: Mental or Behavioral Dysfunction

Score 0.1 to 0.3 (6):
ERCC2 ERCC3 GTF2E2 RNF113A MPLKIP GTF2H5
